Organism: Mus musculus
Source: CellMarker 2.0
Tissue: Primary visual cortex
Condition: normal

Marker genes (10):
- Grm1 (glutamate receptor, metabotropic 1): experiment (PMID 35063073)
- Chrm2 (cholinergic receptor, muscarinic 2, cardiac): experiment (PMID 35063073)
- Astn2 (astrotactin 2): experiment (PMID 35063073)
- Kcnh5 (potassium voltage-gated channel, subfamily H (eag-related), member 5): experiment (PMID 35063073)
- Mdga1 (MAM domain containing glycosylphosphatidylinositol anchor 1): experiment (PMID 35063073)
- Trpc6 (transient receptor potential cation channel, subfamily C, member 6): experiment (PMID 35063073)
- Cntn5 (contactin 5): experiment (PMID 35063073)
- Cux2 (cut-like homeobox 2): experiment (PMID 35063073)
- Ccbe1 (collagen and calcium binding EGF domains 1): experiment (PMID 35063073)
- Cdh13 (cadherin 13): experiment (PMID 35063073)

Cell type: Upper layer 3 cell, Primary visual cortex
Papers: Vision-dependent specification of cell types and function in the developing cortex. Cell 2022 (PMID 35063073)
